D-glucose transmembrane transporter activity
Rattus norvegicus, Gene Ontology annotations

Enables the transfer of the D-enantiomer of the hexose monosaccharide glucose from one side of a membrane to the other.

Identifier: GO:0055056
Parent terms: is a hexose transmembrane transporter activity
Child terms with annotated genes: D-glucose:proton symporter activity (2); D-glucose:sodium symporter activity (7); D-glucose uniporter activity (1)
Aspect: molecular function
Evidence codes: IBA biological aspect of ancestor; IDA direct assay; IEA electronic annotation; ISO sequence orthology; ISS sequence or structural similarity

Genes annotated directly (11):
- Slc2a1 (solute carrier family 2 member 1): enables, IDA PMID:18668520; IDA PMID:2211693; IEA; IBA; 1 more
- Slc2a10 (solute carrier family 2 member 10): enables, IEA; ISO
- Slc2a2 (solute carrier family 2 member 2): enables, IDA PMID:10825458; IDA PMID:18668520; IDA PMID:3048704; IEA; 2 more
- Slc2a3 (solute carrier family 2 member 3): enables, IDA PMID:15320870; IDA PMID:18668520; IEA; IBA; 1 more
- Slc2a4 (solute carrier family 2 member 4): enables, IDA PMID:1733237; IDA PMID:2211693; IDA PMID:2645527; IDA PMID:2649253; 3 more
- Slc2a5 (solute carrier family 2 member 5): enables, IBA
- Slc2a7 (solute carrier family 2 member 7): enables, IBA; ISO
- Slc2a8 (solute carrier family 2 member 8): enables, ISS; IBA; IEA; ISO
- Slc2a9 (solute carrier family 2 member 9): enables, IBA; ISO
- Slc5a1 (solute carrier family 5 member 1): enables, ISO
- Slc5a2 (solute carrier family 5 member 2): enables, ISO

Shown not to apply (3):
- Slc2a6 (solute carrier family 2 member 6): enables, ISO
- Slc2a7 : enables, ISS; ISO
- Slc2a9 : enables, ISO

Further genes annotated to more specific terms (7):
- Naglt1 (Na+ dependent glucose transporter 1)
- Slc45a1 (solute carrier family 45, member 1)
- Slc45a2 (solute carrier family 45, member 2)
- Slc5a11 (solute carrier family 5 member 11)
- Slc5a3 (solute carrier family 5 member 3)
- Slc5a4 (solute carrier family 5 member 4)
- Slc5a4b (solute carrier family 5 (neutral amino acid transporters, system A), member 4b)
